Organism: Saccharomyces cerevisiae S288C
Source: Saccharomyces Genome Database phenotype annotations

Genes whose perturbation gives this phenotype (1):
- RCY1 (Rcy1p): null, large-scale survey PMID:10407277

Phenotype: resistance to chemicals: decreased (trimethoprim)
Parent terms: is a resistance to chemicals: decreased
